14691248
Homo sapiens, miEAA, miRBase Pubmed precursor

microRNAs (18):
- hsa-mir-339
- hsa-mir-325
- hsa-mir-323a
- hsa-mir-331
- hsa-mir-342
- hsa-mir-330
- hsa-mir-335
- hsa-mir-326
- hsa-mir-337
- hsa-mir-346
- hsa-mir-324
- hsa-mir-338
- hsa-mir-328
- hsa-mir-135b
- hsa-mir-340
- hsa-mir-151a
- hsa-mir-345
- hsa-mir-148b
